# Hidradenitis Suppurativa

Organism: Homo sapiens
Source: Harmonizome dataset DisGeNET Gene-Disease Associations
Set type: disease
Association: gene-disease associations curated from genetic association studies
Measurement: genetic association by data aggregation from genome-wide association and other genetic association studies

OMIM mapping confirmed by DO. [SN]. (Human Disease Ontology, DOID_2280)

Genes (81):
- TET3 (tet methylcytosine dioxygenase 3)
- CTNND1 (catenin delta 1)
- AGO1 (argonaute RISC component 1)
- IL23A (interleukin 23 subunit alpha)
- ADM (adrenomedullin)
- PSTPIP1 (proline-serine-threonine phosphatase interacting protein 1)
- PSENEN (presenilin enhancer, gamma-secretase subunit)
- SND1 (staphylococcal nuclease and tudor domain containing 1)
- YME1L1 (YME1 like 1 ATPase)
- IFNG (interferon gamma)
- IDH3B (isocitrate dehydrogenase (NAD(+)) 3 non-catalytic subunit beta)
- CAMP (cathelicidin antimicrobial peptide)
- NHS (NHS actin remodeling regulator)
- IL22 (interleukin 22)
- IL32 (interleukin 32)
- IL17B (interleukin 17B)
- IL12RB1 (interleukin 12 receptor subunit beta 1)
- P2RX7 (purinergic receptor P2X 7)
- IL1A (interleukin 1 alpha)
- AGO2 (argonaute RISC catalytic component 2)
- CXCL8 (C-X-C motif chemokine ligand 8)
- GLI3 (GLI family zinc finger 3)
- IDH2 (isocitrate dehydrogenase (NADP(+)) 2)
- EPHB2 (EPH receptor B2)
- HLA-DRB1 (major histocompatibility complex, class II, DR beta 1)
- IL37 (interleukin 37)
- CHI3L1 (chitinase 3 like 1)
- MEFV (MEFV innate immunity regulator, pyrin)
- SAA2 (serum amyloid A2)
- HLA-A (major histocompatibility complex, class I, A)
- BCL2 (BCL2 apoptosis regulator)
- PAPPA (pappalysin 1)
- KRT20 (keratin 20)
- RBM45 (RNA binding motif protein 45)
- TGFB1 (transforming growth factor beta 1)
- KLRB1 (killer cell lectin like receptor B1)
- PDE4A (phosphodiesterase 4A)
- TARBP2 (TARBP2 subunit of RISC loading complex)
- ERBB4 (erb-b2 receptor tyrosine kinase 4)
- TIE1 (tyrosine kinase with immunoglobulin like and EGF like domains 1)
- SULT1E1 (sulfotransferase family 1E member 1)
- IFNA13 (interferon alpha 13)
- MS4A1 (membrane spanning 4-domains A1)
- ACAD8 (acyl-CoA dehydrogenase family member 8)
- IDH1 (isocitrate dehydrogenase (NADP(+)) 1)
- IL20 (interleukin 20)
- HYOU1 (hypoxia up-regulated 1)
- IL36R (interleukin 36 receptor)
- CD27 (CD27 molecule)
- IL10 (interleukin 10)
- TNF (tumor necrosis factor)
- NLRP3 (NLR family pyrin domain containing 3)
- SAA1 (serum amyloid A1)
- C5AR2 (complement C5a receptor 2)
- ADIPOQ (adiponectin, C1Q and collagen domain containing)
- CTNNB1 (catenin beta 1)
- SULT1B1 (sulfotransferase family 1B member 1)
- RETN (resistin)
- DCD (dermcidin)
- NCSTN (nicastrin)
- IL17A (interleukin 17A)
- ITGB2 (integrin subunit beta 2)
- CRP (C-reactive protein)
- MTDH (metadherin)
- ITGAL (integrin subunit alpha L)
- NOD2 (nucleotide binding oligomerization domain containing 2)
- PSEN1 (presenilin 1)
- IL13 (interleukin 13)
- ANXA5 (annexin A5)
- IL26 (interleukin 26)
- IL36RN (interleukin 36 receptor antagonist)
- KDF1 (keratinocyte differentiation factor 1)
- IFNA1 (interferon alpha 1)
- GJB2 (gap junction protein beta 2)
- IL1B (interleukin 1 beta)
- IL38 (interleukin 38)
- ELOVL7 (ELOVL fatty acid elongase 7)
- TLR4 (toll like receptor 4)
- CYP4F3 (cytochrome P450 family 4 subfamily F member 3)
- LCN2 (lipocalin 2)
- IL6 (interleukin 6)

Link: https://www.disgenet.org/browser/0/1/0/C0162836
